NFYC (nuclear transcription factor Y subunit gamma)
Homo sapiens, ChEA3 tissue library, fibroblast

Content: genes co-expressed with the factor in samples of this tissue

Co-expressed genes (300):
CDK5RAP1, TNPO3, YBX1P3, HNRNPA1P67, PTP4A2, FAM209B, RP3-340B19.2, ACTL11P, RP11-310N16.1, ADRA1A, SYTL4, RP11-96C23.11, LCA5L, CAMKMT, OLA1P3, VDAC1P4, EIF1, LGSN, JRK, LYPD5, FGF13, RBMX2P3, RP11-481K16.2, CASP16P, RP11-64B16.2,
MTATP6P27, VDAC3, FAAP20, FKBP14, SPRYD7, RP11-567M21.3, PDE1B, AGAP12P, USP9YP4, RPS13P2, GRHL1, ZSCAN25, A4GALT, RP11-208P4.1, C8orf48, FAM78A, HNRNPR, MSI1, TOP6BL, KLHL27, TCHP, LDLRAD1, RIT1, POU6F1, AC019109.1,
MRPL46, CSNK1E, MYOZ3, LCN15, VPS11, AIRIM, ADAMTSL2, KLK2, FTLP6, ZRANB3, CEACAM8, ZNF622, ACAD8, RHOXF2, GALK1, B3GNT5, PHOX2A, HSPE1P10, FTLP2, LA16C-431H6.6, PRR13P5, ATP1B4, RP11-480I12.9, LRRC37A2, CA13,
PRAM1, LRRC49, GLCCI1, SMARCAL1, UBAP2, RPL23AP57, RNASEH1, MRPS18B, SGTB, ZGRF1, LYZ, CHCHD10, LCN12, PIN1, RP11-80H18.3, L3MBTL2, EDF1, TVP23B, TBPL1, GOLGA8R, RP11-624J6.2, DIS3L, C1orf167, MAGI2, TRIM16L,
BDH1, NKIRAS2, EIF2B4, ABCC6, ADARB2, APC2, KLHL20, ATP5IF1, CCDC171, PPP1R37, ZFP14, LINC00933, TUFM, VPS33A, NNAT, TVP23C, FFAR2, METTL22, PROSER2, NGRN, DPM2, MRPL34, CFI, GUSB, RPL23AP2,
RP11-359P18.2, RP11-344N17.2, FAM186A, CFAP119, OR2L9P, SCRG1, RPS11P6, RNPS1, TSR2, DNAI4, FAM161B, FRRS1L, RP11-77H9.1, ATP5MF, PIF1, AGAP9, ATP1B3, GET4, SLC6A20, ELOF1, RP11-231P20.6, TMPRSS11BNL, MAP3K13, TRADD, IRF2,
TECR, GFUS, RP11-240E2.2, TMEM78, UFD1, RP11-111H13.1, LLPH, TM4SF19-DYNLT2B, EMC3-AS1, VPS72, RP11-15G8.1, CA5A, RP11-234A1.1, DNAJB5P1, SLC35F5, CSPG4P12, SLC36A3, HMGN2P22, COX4I1, RP11-568G11.5, PRICKLE3, ATP5F1B, UQCRH, CHMP4A, SLC2A5,
GALNT9, ZNF90, RP11-136C24.1, TRIM27, SVBP, PSMD11, SNRPG, RP11-124D2.7, SRSF12, KCNK3, DUSP28, RP5-961K14.2, BCORP1, SLC26A8, COX6A1, CRYGS, GMCL1, BCKDK, UBB, ZBTB3, SLC25A17, CDH17, TARS3, BAIAP2, EMC4,
ATG9B, GOLGA8F, ATP5F1AP2, SLC39A3, NOP16, MRPS33, NWD1, HMGB3P10, NME3, SNUPN, PSMB1, PSMA6, KLK10, ACAA2, NDUFB10, SSBP1, PRKX, PSMB6, NDUFB8, KLC4, CENPK, EXOSC5, ACTG1P9, RUFY3, PSMD4,
COPS3, FAAP24, TRPM8, MRPS24, TMEM145, RPL17P3, MTRES1, TBCB, AC079767.3, RP11-809N15.3, EIF3K, NDUFB7, ZNF444, ZMYND10, EXOC3L2, NKIRAS1, NOS1, ATP5PO, NME1, COX8A, NDUFA8, GPR37L1, SLC52A1, FARSA, NDUFS8,
RAPGEF4, RP11-403D15.1, MRPS15, NDUFA1, SETD6, RPL15P3, FAM149A, RP11-214J9.1, PGA3, RNF181, TRABD2A, ATP1B1, RP11-331N16.1, IFT25, ZBED11, SHROOM2, CYP4B1, POU5F1B, C19orf53, COMMD3, LAMP3, STYXL1, MRPL55, NHP2, CX3CL1,
NDUFB9, NDUFA11, E2F2, MTND4P24, PSMB5, MRPL36, UQCRC1, SNRPC, PSMB3, KIAA0586, PPIA, PANO1, ATP5MC1, SIRT7, ATP5F1D, PRPSAP1, ZNF808, HMOX2, BRD2, C8orf58, HAX1, ANAPC15, RILPL1, GSTP1, UBL7
